GO term: lipid droplet organization
Species: Xenopus laevis
Database: Gene Ontology annotations
Description: A process that is carried out at the cellular level which results in the assembly, arrangement of constituent parts, or disassembly of a lipid particle.
Identifier: GO:0034389
Synonyms: adiposome organization; lipid body organization; lipid particle organisation; lipid particle organization
Parent terms: is a organelle organization
Child terms with annotated genes: lipid droplet formation (6); lipid droplet fusion (2)
Aspect: biological process
Evidence codes: IEA electronic annotation; ISS sequence or structural similarity

Genes annotated directly (4):
- aup1.S (AUP1, lipid droplet regulating VLDL assembly factor S homeolog): acts upstream of or within, ISS
- fitm1.L (fat storage-inducing transmembrane protein 1 L homeolog): acts upstream of or within, IEA
- fitm1.S (fat storage-inducing transmembrane protein 1 S homeolog): acts upstream of or within, IEA
- fitm2.L (fat storage-inducing transmembrane protein 2 L homeolog): acts upstream of or within, IEA

Further genes annotated to more specific terms (6):
- ldaf1.L (lipid droplet assembly factor 1 L homeolog)
- cidea.S (cell death inducing DFFA like effector a S homeolog)
- bscl2.L (Berardinelli-Seip congenital lipodystrophy 2 (seipin) L homeolog)
- ldaf1.S (lipid droplet assembly factor 1 S homeolog)
- zfyve1.L (zinc finger FYVE-type containing 1 L homeolog)
- ldah.L (lipid droplet associated hydrolase L homeolog)
